GO term: protein deglutamylation
Species: Mus musculus
Database: Gene Ontology annotations
Description: The removal of a glutamate residue from a protein. Glutamate residues in proteins can be gene-encoded, or added as side chains during the protein modification process of polyglutamylation.
Identifier: GO:0035608
Synonyms: protein amino acid deglutamylation
Parent terms: is a peptidyl-glutamic acid modification
Child terms with annotated genes: C-terminal protein deglutamylation (1); protein side chain deglutamylation (6)
Aspect: biological process
Evidence codes: IGI genetic interaction; IMP mutant phenotype; ISO sequence orthology

Genes annotated directly (2):
- Agtpbp1 (ATP/GTP binding protein 1): acts upstream of or within, IMP (has input PR:000050232; has output PR:000050233) PMID:29593216; IGI with Agbl4 (occurs in hippocampal neuron; has input tubulin complex) PMID:30420556; IGI with Agbl4 (occurs in cerebral cortex; has input tubulin complex) PMID:30420556; IMP (occurs in cerebellum Purkinje cell layer; has input tubulin complex) PMID:30420556 | involved in, ISO
- Agbl4 (ATP/GTP binding protein-like 4): acts upstream of or within, IMP (has input PR:000050232; has output PR:000050233) PMID:29593216; IGI with Agbl4 (occurs in hippocampal neuron; has input tubulin complex) PMID:30420556; IGI with Agbl4 (occurs in cerebral cortex; has input tubulin complex) PMID:30420556

Further genes annotated to more specific terms (4):
Agbl1, Agbl2, Agbl3, Agbl5
